Organism: Homo sapiens
Source: ChEA3 tissue library, other lower GI
Content: genes co-expressed with the factor in samples of this tissue

Co-expressed genes (300):
MANEA, CCNJ, RB1, FBXO11, BMI1, GNPDA2, GABPA, ZNF770, CGGBP1, ATAD1, ZBTB6, CHIC1, LYSMD3, TIGD7, NEDD1, FKTN, ZXDB, SMARCAD1, QKI, IPO7, SOCS4, PURB, GTF2A1, ZNF354C, DCUN1D4,
RANBP6, SMIM13, TRAPPC13, ZDHHC17, SLC25A46, BBS10, TMX3, PTAR1, IMPACT, ZNF25, TRUB1, POT1, FAM8A1, ZBTB41, FMR1, SMARCA5, EPM2AIP1, ABCE1, ERGIC2, MTX3, CPNE3, BCLAF1, HAUS6, CNOT6, ZBTB26,
CBFB, DCAF17, WDR26, LEMD3, TRMT1L, TMEM263, INTS2, PRKAR1A, SLC25A36, ETAA1, DDX6, RNF139, ELMOD2, ZFP1, BPNT2, TNPO1, RBM27, UBE2D3, GPR180, FRS2, RRM2B, ZNF449, MYSM1, UBA3, ZHX1,
NXT2, ZNF146, UHMK1, MAP3K7, NUFIP2, WDR36, MOSPD2, SYNCRIP, UBA5, ZNF24, PPP2R5E, ANKRD13C, TRAPPC6B, ADAM10, TMEM106B, HS2ST1, RBAK, BNIP2, UBA6, EXOC5, PPP1CB, GOLT1B, RBM18, EFCAB7, SLC25A40,
PPP3R1, FAR1, FAM76B, FAM13B, MAP3K2, DCK, MARCHF5, TNKS2, G3BP1, DIMT1, MBTD1, DCUN1D1, SLC36A4, FHIP2A, LTN1, ZBTB11, SIRT1, RWDD4, TMED8, ZBTB1, OSBPL8, FBXL3, KLHL9, MSL2, TAF5,
TRPC1, TMEM123, RBBP9, MICU2, RIMOC1, PPP4R3B, GXYLT1, RCHY1, RNF146, HSPA13, PRKD3, ATF2, LANCL1, TMED7, STAM2, PIGK, NAA30, AGL, IGIP, SGPP1, SNX14, TUBE1, FBXO30, TASOR, LRRC40,
ZNF92, PRDM10, CALM2P2, SCOC, SLC30A6, PAIP1, ZFP28, TRIM23, CDC50A, POLI, NFYB, MBLAC2, PRKCI, TTC14, TAS2R20, TWF1, MIER1, YTHDC2, ATG4C, DPP8, VAMP7, SPCS3, CEP120, TMX1, GOPC,
SLC30A9, SS18, MFAP3, NMD3, CARNMT1, MARCHF7, DESI2, SLC22A15, MIS12, RPE, AGPS, USO1, RP3-468K18.6, HCFC2, PTPN11, POLR2M, ZNF12, RBM26, FBXO3, MINDY3, BTBD1, HECTD2, SPATA31H1, TMEM184C, CAPZA1,
CMTR2, VPS26A, TBC1D15, SLC35A5, AC069282.6, DCLRE1A, C2CD5, TBCEL, CACNA2D1, GTF2H2C_2, ZNF17, SAMTOR, ARPP19, RPRD1A, LZTFL1, RMP64, STRN, RAB11FIP2, VAMP4, RP11-526D8.11, LARP4, UBE2D1, CATSPERE, NFYA, YOD1,
SRSF10, ZNF181, ZNF654, ZNF107, CRYZP1, SCYL2, RCOR3, ZNF117, RAB5A, C18orf54, ZNF624, COPS2, CPSF6, PCMTD1, PLEKHA8, PPP3CB, AP1S2, KATNAL1, IFT80, TMED10, MTFR1, ZMPSTE24, USPL1, NUP54, UBE2E1,
MOB1B, MAP4K5, PDCD6IP, DDX3X, PCMTD2, SRP9, ERI1, XPO1, MTMR6, CTD-2623N2.3, GUF1, FEM1C, ATP11C, YES1, LIN9, LIG4, CEP85L, ZNF260, SOS1, UBXN7, PJA2, AC008914.1, ALG6, NRAS, AKAP11,
IREB2, PAN3, BIVM, SFPQ, PRKAA1, SMAD4, ZFP69, ABCA11P, ACTR2, BIRC2, ZNF112, MAPK8, ABHD13, ZNF300, YIPF6, NDFIP1, TENT2, RAD23B, PDIK1L, ZNF670, FAM199X, ZMYND11, FBXO28, RP13-210D15.8, TLK1

Transcription factor: ZBTB33 (zinc finger and BTB domain containing 33)
